EMILIN2 (Homo sapiens): relations recorded in curated interaction databases

EMILIN2 interacts with ARMS2 (IntAct) [PMID 19696174]; ATF2 (BIND) [PMID 15546613]; C1orf54 (BioGRID) [PMID 33961781]; CCL3 (BioGRID) [PMID 33961781]; CCL3L1 (BioGRID) [PMID 33961781]; CCL3L3 (BioGRID) [PMID 33961781]; CIT (BioGRID) [PMID 31586073]; DEFA5 (IntAct/BioGRID) [PMID 28514442, 33961781]; E2F1 (BIND) [PMID 11799066, 11799067]; E2F4 (BIND) [PMID 11799066, 11799067, 15525513]; EMILIN1 (BioGRID/HPRD) [PMID 11278945]; FBLN5 (BioGRID) [PMID 33961781]; FBXO2 (BioGRID) [PMID 33961781]; FBXO6 (BioGRID) [PMID 22268729]; JUN (BIND) [PMID 15546613]; LLCFC1 (BioGRID) [PMID 33961781]; LRP3 (BioGRID) [PMID 33961781]; MFAP5 (BioGRID) [PMID 33961781]; MYC (BIND) [PMID 15856024]; NELL1 (IntAct/BioGRID) [PMID 28514442, 33961781]; NELL2 (IntAct/BioGRID) [PMID 28514442, 33961781]; NOTCH2 (BioGRID) [PMID 33961781]; OS9 (IntAct/BioGRID) [PMID 28514442, 33961781]; PCDHB11 (IntAct/BioGRID) [PMID 28514442, 33961781]; PCDHGA4 (BioGRID) [PMID 33961781].
EMILIN2 interacts with PCDHGB4 (IntAct/BioGRID) [PMID 28514442, 33961781]; PLAC9 (BioGRID) [PMID 33961781]; POLR2A (BIND) [PMID 15899964]; RB1 (BIND) [PMID 12391156]; RBL2 (BIND) [PMID 15525513]; RETNLB (BioGRID) [PMID 33961781]; TAF1 (BIND) [PMID 15899964, 15988478]; TMEM59 (BioGRID) [PMID 33961781]; TNIP1 (IntAct/BioGRID) [PMID 30561431]; TNIP2 (IntAct/BioGRID) [PMID 30561431]; TRHDE (IntAct/BioGRID) [PMID 28514442, 33961781]; YTHDC1 (BioGRID) [PMID 34048709]; ZBTB17 (BIND) [PMID 15856024].